Organism: Danio rerio
Source: Alliance of Genome Resources disease annotations
Evidence codes: IEA electronic annotation

Associated genes (26):
- atxn2l (ataxin 2 like): implicated via orthology, IEA based on atx-2 (Cel)
- mt-atp6 (ATP synthase 6, mitochondrial): implicated via orthology, IEA based on ATP6 (Sce)
- tbp (TATA box binding protein): implicated via orthology, IEA based on TBP (Hsa)
- atxn3 (ataxin 3): implicated via orthology, IEA based on ATXN3 (Hsa)
- samd9l (sterile alpha motif domain containing 9 like): implicated via orthology, IEA based on SAMD9L (Hsa)
- kcnc3a (potassium voltage-gated channel subfamily C member 3a): implicated via orthology, IEA based on KCNC3 (Hsa)
- nptx1l (neuronal pentraxin 1 like): implicated via orthology, IEA based on NPTX1 (Hsa)
- atxn1b (ataxin 1b): implicated via orthology, IEA based on ATXN1 (Hsa), Atx-1 (Dme)
- cacna1g (calcium voltage-gated channel subunit alpha1 G): implicated via orthology, IEA based on CACNA1G (Hsa)
- ppp2r2d (protein phosphatase 2, regulatory subunit B, delta): implicated via orthology, IEA based on tws (Dme)
- rab3aa (RAB3A, member RAS oncogene family, a): implicated via orthology, IEA based on RAB3A (Hsa)
- ppp2r2ab (protein phosphatase 2, regulatory subunit B, alpha b): implicated via orthology, IEA based on tws (Dme)
- top1mt (DNA topoisomerase I mitochondrial): implicated via orthology, IEA based on TOP1MT (Hsa)
- itpr1b (inositol 1,4,5-trisphosphate receptor, type 1b): implicated via orthology, IEA based on Itpr (Dme)
- itpr2 (inositol 1,4,5-trisphosphate receptor, type 2): implicated via orthology, IEA based on Itpr (Dme)
- atxn1a (ataxin 1a): implicated via orthology, IEA based on ATXN1 (Hsa), Atx-1 (Dme)
- rab3ab (RAB3A, member RAS oncogene family, b): implicated via orthology, IEA based on RAB3A (Hsa)
- ppp2r2cb (protein phosphatase 2, regulatory subunit B, gamma b): implicated via orthology, IEA based on tws (Dme)
- zmp:0000000926 (zmp:0000000926): implicated via orthology, IEA based on Atx-1 (Dme)
- itpr3 (inositol 1,4,5-trisphosphate receptor, type 3): implicated via orthology, IEA based on Itpr (Dme)
- kcnc3b (potassium voltage-gated channel subfamily C member 3b): implicated via orthology, IEA based on KCNC3 (Hsa)
- ppp2r2bb (protein phosphatase 2, regulatory subunit B, beta b): implicated via orthology, IEA based on PPP2R2B (Hsa)
- itpr1a (inositol 1,4,5-trisphosphate receptor, type 1a): implicated via orthology, IEA based on Itpr (Dme)
- thap11 (THAP domain containing 11): implicated via orthology, IEA based on THAP11 (Hsa)
- ppp2r2ca (protein phosphatase 2, regulatory subunit B, gamma a): implicated via orthology, IEA based on tws (Dme)
- ppp2r2ba (protein phosphatase 2, regulatory subunit B, beta a): implicated via orthology, IEA based on PPP2R2B (Hsa)

Further genes annotated to more specific terms (56):
afg3l2 atn1 atxn10 atxn2 atxn7l1 bean1 becn1 cacna1aa cacna1ab camta1a camta1b ccdc88c dab1a dab1b dnmt1 eef2a.1 eef2a.2 eef2b eef2l2 elovl4a elovl4b elovl5 fat2 fgf14 gfpt1
gfpt2 grm1a grm1b kars1 kcnd3 nop56 pdyn pld3 prkcg pum1 rerea s100b slc18a2 sptb sptbn1 sptbn2 stub1 tardbpa tardbpb tbpl2 tgm8 th tmem240a tmem240b trpc3
ttbk2a ttbk2b vps11 zfhx3a zfhx3b zfhx4

Disease: autosomal dominant cerebellar ataxia
A cerebellar ataxia that has material basis in autosomal dominant inheritance.
Identifier: DOID:1441
Parent terms: is a autosomal dominant disease; is a cerebellar ataxia
Child terms with annotated genes: spinocerebellar ataxia 5 (3); spinocerebellar ataxia 1 (2); spinocerebellar ataxia 2 (2); spinocerebellar ataxia 6 (2); spinocerebellar ataxia 4 (3); spinocerebellar ataxia 7 (1); spinocerebellar ataxia 10 (1); spinocerebellar ataxia 11 (2); spinocerebellar ataxia 12 (2); spinocerebellar ataxia 13 (2); spinocerebellar ataxia 14 (1); spinocerebellar ataxia 15 (2); spinocerebellar ataxia 17 (2); autosomal dominant cerebellar ataxia, deafness and narcolepsy (1); spinocerebellar ataxia 19/22 (1); spinocerebellar ataxia 21 (2); spinocerebellar ataxia 23 (1); spinocerebellar ataxia 26 (4); spinocerebellar ataxia 27A (1); spinocerebellar ataxia 28 (1); spinocerebellar ataxia 29 (2); spinocerebellar ataxia 31 (3); spinocerebellar ataxia 34 (2); spinocerebellar ataxia 35 (1); spinocerebellar ataxia 36 (1); spinocerebellar ataxia 37 (2); spinocerebellar ataxia 38 (1); spinocerebellar ataxia 40 (1); hypomyelinating leukoencephalopathy (2); nonprogressive cerebellar ataxia with mental retardation (2); dentatorubral-pallidoluysian atrophy (2); spinocerebellar ataxia 27B (1); spinocerebellar ataxia 44 (2); spinocerebellar ataxia 45 (1); spinocerebellar ataxia 46 (1); cerebellar ataxia type 42 (1); cerebellar ataxia type 47 (1); cerebellar ataxia type 41 (1); cerebellar ataxia type 48 (1); Machado-Joseph disease (7)
